ANKRD55 (Homo sapiens): relations recorded in curated interaction databases

ANKRD55 interacts with AARS1 (BioGRID) [PMID 31620119]; ABCD3 (BioGRID) [PMID 31620119]; ABI2 (IntAct/BioGRID) [PMID 32296183]; ACACA (BioGRID) [PMID 31620119]; ACLY (BioGRID) [PMID 31620119]; ACTB (BioGRID) [PMID 31620119]; ADSL (BioGRID) [PMID 31620119]; AIFM1 (BioGRID) [PMID 31620119]; ALDH18A1 (BioGRID) [PMID 31620119]; ANKS1A (BioGRID) [PMID 32296183]; ARAF (BioGRID) [PMID 31620119]; ARF4 (BioGRID) [PMID 31620119]; ARL1 (BioGRID) [PMID 31620119]; ATAD3A (BioGRID) [PMID 31620119]; ATAD3B (BioGRID) [PMID 31620119]; ATP1A1 (BioGRID) [PMID 31620119]; ATP2A2 (BioGRID) [PMID 31620119]; ATP5F1B (BioGRID) [PMID 31620119]; ATP5F1C (BioGRID) [PMID 31620119]; ATP5PO (BioGRID) [PMID 31620119]; ATXN10 (BioGRID) [PMID 31620119]; BACH2 (IntAct/BioGRID) [PMID 32296183]; BANP (IntAct/BioGRID) [PMID 32296183]; BOLA2 (BioGRID) [PMID 32296183]; BOLA2B (BioGRID) [PMID 32296183].
ANKRD55 interacts with BSG (BioGRID) [PMID 31620119]; C1QBP (BioGRID) [PMID 31620119]; CABP5 (IntAct/BioGRID) [PMID 32296183]; CAD (BioGRID) [PMID 31620119]; CAND1 (BioGRID) [PMID 31620119]; CBS (BioGRID) [PMID 31620119]; CCT4 (BioGRID) [PMID 31620119]; CCT7 (BioGRID) [PMID 31620119]; CCT8 (BioGRID) [PMID 31620119]; CDK5 (BioGRID) [PMID 31620119]; CFAP206 (IntAct/BioGRID) [PMID 32296183]; CFL1 (BioGRID) [PMID 31620119]; CIAO1 (IntAct) [PMID 32296183]; CKB (BioGRID) [PMID 31620119]; CLIC3 (IntAct/BioGRID) [PMID 32296183]; CLTC (BioGRID) [PMID 31620119]; CNOT1 (BioGRID) [PMID 31620119]; COPG1 (BioGRID) [PMID 31620119]; COQ8A (BioGRID) [PMID 31620119]; CS (BioGRID) [PMID 31620119]; CSE1L (BioGRID) [PMID 31620119]; CTPS1 (BioGRID) [PMID 31620119]; DDB1 (BioGRID) [PMID 31620119]; DDOST (BioGRID) [PMID 31620119]; DDX21 (BioGRID) [PMID 31620119].
ANKRD55 interacts with DDX3X (BioGRID) [PMID 31620119]; DHX9 (BioGRID) [PMID 31620119]; DNAJA1 (BioGRID) [PMID 31620119]; DNAJA2 (BioGRID) [PMID 31620119]; DNM2 (BioGRID) [PMID 31620119]; DPM1 (BioGRID) [PMID 31620119]; DYNC1H1 (BioGRID) [PMID 31620119]; EEF1A1 (BioGRID) [PMID 31620119]; EEF1G (BioGRID) [PMID 31620119]; EEF2 (BioGRID) [PMID 31620119]; EFTUD2 (BioGRID) [PMID 31620119]; EIF3A (BioGRID) [PMID 31620119]; EIF4A1 (BioGRID) [PMID 31620119]; EIF4A3 (BioGRID) [PMID 31620119]; ELAVL1 (BioGRID) [PMID 31620119]; ETFA (BioGRID) [PMID 31620119]; FANCI (BioGRID) [PMID 31620119]; FANCL (IntAct) [PMID 32296183]; FARSA (BioGRID) [PMID 31620119]; FARSB (BioGRID) [PMID 31620119]; FASN (BioGRID) [PMID 31620119]; FHL2 (IntAct/BioGRID) [PMID 32296183]; FHL5 (IntAct/BioGRID) [PMID 32296183]; FLNA (BioGRID) [PMID 31620119]; FRS3 (IntAct/BioGRID) [PMID 32296183].
ANKRD55 interacts with GANAB (BioGRID) [PMID 31620119]; GAPDH (BioGRID) [PMID 31620119]; GCN1 (BioGRID) [PMID 31620119]; H2AC11 (BioGRID) [PMID 33961781]; H2AC13 (BioGRID) [PMID 33961781]; H2AC15 (BioGRID) [PMID 33961781]; H2AC16 (BioGRID) [PMID 33961781]; H2AC17 (BioGRID) [PMID 33961781]; HGS (IntAct/BioGRID) [PMID 32296183]; HIF1AN (IntAct/BioGRID) [PMID 26186194, 28514442, 33961781]; HSD17B12 (BioGRID) [PMID 31620119]; HSF2BP (IntAct/BioGRID) [PMID 32296183]; HSP90AA1 (BioGRID) [PMID 31620119]; HSP90AB1 (BioGRID) [PMID 31620119]; HSP90B1 (BioGRID) [PMID 31620119]; HSPA1A (BioGRID) [PMID 31620119]; HSPA1B (BioGRID) [PMID 31620119]; HSPA5 (BioGRID) [PMID 31620119]; HSPA7 (BioGRID) [PMID 31620119]; HSPA8 (BioGRID) [PMID 31620119]; HSPA9 (BioGRID) [PMID 31620119]; HSPD1 (BioGRID) [PMID 31620119]; IARS1 (BioGRID) [PMID 31620119]; IFT46 (IntAct/BioGRID) [PMID 26186194, 28514442, 33961781]; IFT52 (IntAct/BioGRID) [PMID 26186194, 28514442, 33961781].
ANKRD55 interacts with IFT56 (BioGRID) [PMID 31620119]; IFT70A (IntAct/BioGRID) [PMID 26186194, 28514442, 33961781]; IFT70B (IntAct/BioGRID) [PMID 26186194, 28514442, 33961781]; IFT74 (IntAct/BioGRID) [PMID 26186194, 28514442, 31620119, 33961781]; IMPDH2 (BioGRID) [PMID 31620119]; IPO4 (BioGRID) [PMID 31620119]; IPO5 (BioGRID) [PMID 31620119]; IRS4 (BioGRID) [PMID 31620119]; KPNA2 (BioGRID) [PMID 31620119]; LARS1 (BioGRID) [PMID 31620119]; LMNB1 (BioGRID) [PMID 31620119]; LMNB2 (BioGRID) [PMID 31620119]; LRBA (BioGRID) [PMID 31620119]; LRPPRC (BioGRID) [PMID 31620119]; MARS1 (BioGRID) [PMID 31620119]; MCM3 (BioGRID) [PMID 31620119]; MCM5 (BioGRID) [PMID 31620119]; MCM6 (BioGRID) [PMID 31620119]; MCM7 (BioGRID) [PMID 31620119]; MDN1 (BioGRID) [PMID 31620119]; MIB1 (IntAct/BioGRID) [PMID 28514442, 31620119, 33961781]; MMS19 (BioGRID) [PMID 31620119]; MTHFD1L (BioGRID) [PMID 31620119]; MYBBP1A (BioGRID) [PMID 31620119]; MYH10 (BioGRID) [PMID 31620119].
ANKRD55 interacts with NAT9 (BioGRID) [PMID 33961781]; NCAPD3 (BioGRID) [PMID 31620119]; NCK2 (IntAct/BioGRID) [PMID 32296183]; NCL (BioGRID) [PMID 31620119]; NOP56 (BioGRID) [PMID 31620119]; NOXA1 (IntAct/BioGRID) [PMID 32296183]; NTPCR (BioGRID) [PMID 31620119]; NUP160 (BioGRID) [PMID 31620119]; NUP205 (BioGRID) [PMID 31620119]; NXF1 (BioGRID) [PMID 31620119]; OAT (BioGRID) [PMID 31620119]; PAICS (BioGRID) [PMID 31620119]; PCBP1 (BioGRID) [PMID 31620119]; PCBP2 (BioGRID) [PMID 31620119]; PCNA (BioGRID) [PMID 31620119]; PDCD11 (BioGRID) [PMID 31620119]; PDHB (BioGRID) [PMID 31620119]; PFDN5 (IntAct/BioGRID) [PMID 32296183]; PGAM5 (BioGRID) [PMID 31620119]; PHB1 (BioGRID) [PMID 31620119]; PHB2 (BioGRID) [PMID 31620119]; PI4KA (BioGRID) [PMID 31620119]; PKM (BioGRID) [PMID 31620119]; PNPLA6 (BioGRID) [PMID 31620119]; PPP2R1A (BioGRID) [PMID 31620119].
ANKRD55 interacts with PPP2R2A (BioGRID) [PMID 31620119]; PPP3CA (BioGRID) [PMID 31620119]; PRKDC (BioGRID) [PMID 31620119]; PRMT5 (BioGRID) [PMID 31620119]; PRPF8 (BioGRID) [PMID 31620119]; PSMC3 (BioGRID) [PMID 31620119]; PTBP1 (BioGRID) [PMID 31620119]; PTK6 (IntAct/BioGRID) [PMID 32296183]; PYCR3 (BioGRID) [PMID 31620119]; PYGM (BioGRID) [PMID 33961781]; RAB5C (BioGRID) [PMID 31620119]; RACK1 (BioGRID) [PMID 31620119]; RANBP2 (BioGRID) [PMID 31620119]; RARS1 (BioGRID) [PMID 31620119]; RARS2 (BioGRID) [PMID 31620119]; RBM14 (BioGRID) [PMID 31620119]; RBM39 (BioGRID) [PMID 31620119]; RCN2 (BioGRID) [PMID 31620119]; RPL10 (BioGRID) [PMID 31620119]; RPL23 (BioGRID) [PMID 31620119]; RPL3 (BioGRID) [PMID 31620119]; RPL4 (BioGRID) [PMID 31620119]; RPL7A (BioGRID) [PMID 31620119]; RPL9 (BioGRID) [PMID 31620119]; RPL9P7 (BioGRID) [PMID 31620119].
ANKRD55 interacts with RPL9P8 (BioGRID) [PMID 31620119]; RPLP0 (BioGRID) [PMID 31620119]; RPN1 (BioGRID) [PMID 31620119]; RPS15A (BioGRID) [PMID 31620119]; RPS2 (BioGRID) [PMID 31620119]; RPS3 (BioGRID) [PMID 31620119]; RPS3A (BioGRID) [PMID 31620119]; RPS9 (BioGRID) [PMID 31620119]; RTCB (BioGRID) [PMID 31620119]; RUVBL1 (BioGRID) [PMID 31620119]; SERPINH1 (BioGRID) [PMID 31620119]; SF3B3 (BioGRID) [PMID 31620119]; SFXN1 (BioGRID) [PMID 31620119]; SLC1A5 (BioGRID) [PMID 31620119]; SLC25A1 (BioGRID) [PMID 31620119]; SLC25A11 (BioGRID) [PMID 31620119]; SLC25A12 (BioGRID) [PMID 31620119]; SLC25A13 (BioGRID) [PMID 31620119]; SLC25A3 (BioGRID) [PMID 31620119]; SLC25A5 (BioGRID) [PMID 31620119]; SLC25A6 (BioGRID) [PMID 31620119]; SLC27A4 (BioGRID) [PMID 31620119]; SMC1A (BioGRID) [PMID 31620119]; SMC3 (BioGRID) [PMID 31620119]; SNRNP200 (BioGRID) [PMID 31620119].
ANKRD55 interacts with SRPRB (BioGRID) [PMID 31620119]; SSR1 (BioGRID) [PMID 31620119]; TCP1 (BioGRID) [PMID 31620119]; TEKT4 (IntAct/BioGRID) [PMID 32296183]; TIMM44 (BioGRID) [PMID 31620119]; TIMM50 (BioGRID) [PMID 31620119]; TLN1 (BioGRID) [PMID 31620119]; TRIM23 (IntAct/BioGRID) [PMID 32296183]; TRIP13 (BioGRID) [PMID 31620119]; TRIP6 (IntAct/BioGRID) [PMID 26186194, 28514442, 33961781]; TUBA1B (BioGRID) [PMID 31620119]; TUBA1C (BioGRID) [PMID 31620119]; TUBB (BioGRID) [PMID 31620119]; TUBB4A (BioGRID) [PMID 31620119]; TUBB4B (BioGRID) [PMID 31620119]; TUBB6 (BioGRID) [PMID 31620119]; TUFM (BioGRID) [PMID 31620119]; UBE3C (BioGRID) [PMID 31620119]; UBR5 (BioGRID) [PMID 31620119]; UPF1 (BioGRID) [PMID 31620119]; USP7 (BioGRID) [PMID 31620119]; USP9X (BioGRID) [PMID 31620119]; VARS1 (BioGRID) [PMID 31620119]; VDAC2 (BioGRID) [PMID 31620119]; VIM (BioGRID) [PMID 31620119].
ANKRD55 interacts with WDR6 (BioGRID) [PMID 31620119]; XPO1 (BioGRID) [PMID 31620119]; XPOT (BioGRID) [PMID 31620119]; XRCC6 (BioGRID) [PMID 31620119]; YWHAB (BioGRID) [PMID 31620119]; YWHAE (BioGRID) [PMID 31620119, 33961781]; YWHAG (IntAct/BioGRID) [PMID 28514442, 31620119, 33961781]; YWHAH (BioGRID) [PMID 31620119]; YWHAQ (BioGRID) [PMID 31620119]; YWHAZ (IntAct/BioGRID) [PMID 28514442, 31620119]; ZMYND19 (IntAct/BioGRID) [PMID 32296183]; ZSCAN1 (IntAct/BioGRID) [PMID 20211142].